decreased fear-related response
Mus musculus (genes given as human orthologs), Harmonizome dataset MPO Gene-Phenotype Associations

reduced emotional response related to anticipation of specific pain or danger (Mammalian Phenotype Ontology, MP_0003460)

Link: http://www.informatics.jax.org/searches/Phat.cgi?id=MP:0003460
Set type: phenotype
Association: gene-phenotype associations from phenotyping studies of knockout mice
Measurement: association by various assays depending on phenotype

Genes (29):
ARSG, GABBR2, TNC, GABBR1, MAP2, GRIN1, PTCH1, KALRN, FXR2, ARC, TLR3, GTF2IRD1, ARX, GIT1, OTC, SP4, NR4A2, GM2A, RYR3, FMR1, CHRNB2, GRIK2, ADRA1B, TRPC5, NAGLU,
APP, TACR3, GABRA1, ESR1
